GO term: neutrophil-mediated killing of fungus
Species: Canis lupus familiaris
Database: Gene Ontology annotations
Description: The directed killing of a fungal cell by a neutrophil.
Identifier: GO:0070947
Synonyms: neutrophil mediated killing of fungus
Parent terms: is a neutrophil-mediated killing of symbiont cell; part of defense response to fungus
Aspect: biological process
Evidence codes: IEA electronic annotation

Genes annotated directly (1):
- MPO (myeloperoxidase): involved in, IEA
